Organism: Bos taurus
Source: Gene Ontology annotations
Aspect: biological process
Evidence codes: IEA electronic annotation; ISS sequence or structural similarity

Genes annotated directly (1):
- PDXP (pyridoxal phosphatase): involved in, IEA; ISS

GO term: pyridoxal 5'-phosphate catabolic process
The chemical reactions and pathways resulting in the breakdown of pyridoxal phosphate, pyridoxal phosphorylated at the hydroxymethyl group of C-5, the active form of vitamin B6.
Identifier: GO:0032361
Parent terms: is a vitamin B6 catabolic process; is a pyridoxal 5'-phosphate metabolic process; is a aldehyde catabolic process; is a organophosphate catabolic process
